# Cancer stem cell, Undefined, Endometrial Cancer

Organism: Mus musculus
Source: CellMarker 2.0
Tissue: Undefined
Condition: Endometrial Cancer

Marker genes (1):
- Prom1 (prominin 1): reported as CD133; experiment (PMID 20800872)

Papers: Prognostic impact of CD133 expression as a tumor-initiating cell marker in endometrial cancer. Human pathology 2010 (PMID 20800872)
